Organism: Homo sapiens
Source: GenCC gene-disease validity submissions

Genes (1):
- GNB5 (G protein subunit beta 5): strong (autosomal recessive, Ambry Genetics)

Disease: language delay and attention deficit-hyperactivity disorder/cognitive impairment with or without cardiac arrhythmia
Identifier: MONDO:0014957
